Organism: Homo sapiens
Source: ChEA3 tissue library, ovary
Content: genes co-expressed with the factor in samples of this tissue

Co-expressed genes (300):
POU3F3, CTD-2547E10.3, LBX2, KCNJ9, RP11-803A13.1, UNC93B7, RP11-405F3.2, CYP26C1, RP11-536C10.21, AC018892.9, TMEM150B, RP11-537H15.4, KRTAP10-4, LCE1E, ZNF628, RNF224, LRFN3, PTGER1, PFKL, MLC1, OR10B1P, PLEKHF1, LTC4S, TCHH, RP11-147L13.7,
EPS8L2, CCDC74B, DSPP, PALM3, FRG2JP, TAS1R1, FLG, MADCAM1, RP11-31H15.2, CEL, LCN8, RP11-21G15.1, LCN10, HMGN1P16, PRDM16, RP11-578F21.2, SNPH, RP11-178C3.7, CCNO, ALG12, LRRC71, ANP32CP, MATN4, LMLN, FZD10,
AC015922.5, RP11-262H14.5, RP11-475E11.9, LCNL1, RBBP8NL, UCK1, GTPBP6, SLC2A6, PRDM15, LRCOL1, SLC6A8, ZSWIM4, RP11-123G9.1, CLIP3, BRME1, RP5-1100E15.4, ZNF316, SLC25A47P1, EIF3FP1, SYNGR1, CICP1, CRIPAK, COL6A2, TPO, MGRN1,
GPR146, MUC5B, ESPN, RP11-366M4.12, FOXJ2, ORAI1, RUNX3, PNMA6A, SIX5, TUBGCP2, DIPK1C, COL6A1, LMX1B, ZNF513, RAMP1, H4C14, NANOS3, GGT1, ZNF71, CACNA2D2, PUDPP2, ADRA2C, SNX21, TMEM198, SUSD2,
SLC10A3, SLC34A3, ACTL10, DGCR6, ZNF568, TCF15, CLDN3, MYPOP, PRRG2, CHFR, AQP12B, EFEMP2, RP11-512F24.1, ALOX12B, HIC2, TSPEAR, TRIM46, XXCOS-LUCA11.5, PFKP, AKR1B1P4, ZIC1, GGT4P, TXNRD3, ACTG1P15, FNDC11,
TSSK1B, RP11-261B23.1, RP11-210L7.1, SECTM1, NEURL2, KCNT1, ZSCAN25, RFX1, TAF6, CTB-60B18.22, TMEM201, ASPSCR1, NTF6A, DGKZ, PCDHA12, KCNJ12, IFNL4P1, EMC10, ITGB4, RPL7AP71, ABHD16B, TIMCCP1, PLXNA1, NOXA1, OVOL3,
NCDN, COL9A3, PRIMA1, MGAT3, TENT5B, REEP2, ATP11A, CD276, GATD3, PEX10, PTPRU, KLF3P1, NOSIP, PVALEF, MPP3, ZBTB45P1, NKX6-3, RIPOR3, U2AF2, VWCE, WFDC2, B4GALNT4, POMGNT2, POLR2I, QTRT1,
ANHX, CFAP157, CACNA1B, CERS3, LFNG, ABCD1, TMEM79, TMEM86B, CUX2, FSCN2, ODAD3, DUSP9, RP11-342F17.2, SPNS2, MTCYBP18, TMEM175, SH3TC1, AC078899.1, NEU4, ZNHIT2, COXFA4L2, DNER, FBXW5, NUDT14, THAP8,
NT5CP2, MCF2L, RUNX1, MLNR, CHST1, CHADL, RP11-753C18.8, ZNF815P, COL18A1, DMRTA2, C19orf12, BCL2L1, LRPAP1, PCDHB6, CDKN1C, H2BC20P, ALG1L11P, RNF152P1, MED26, SCIN, GALNT17, C1orf159, TP73, TEDDM2P, PLEKHG5,
RSPO4, OSBPL7, CTD-2105E13.6, SP9, DGKQ, ADGRL1, NTF4, SLC26A1, HSPA4L, LAMA5, LRP3, SPDYE17, ABCD1P3, RILPL1, UBTD1, INTS1, NRG2, CIMAP1B, PIEZO1, TYSND1, FIZ1, MRI1, ULK1, RP11-93O14.1, MYADML2,
PAK6, KLHL25, PRKCZ, H2AC21, PNKP, NALF1, DIPK1B, FNDC9, AC012362.3, AC010970.2, SCRN2, ADGRG6, AKT1, PTGDS, MOB2, ZDHHC19, ADRA2A, EEF1DP1, MTND2P28, TMEM47, AC083899.1, ATP5PBP2, TSLIG3A, CRYBB2, GLI4,
DPM3, AVPR2, LIMS2, ASCL5, CPLX1, PDZD4, SLC23A3, ATN1, CNTNAP1, JAG2, MIR1199, POU3F2, MC1R, ARFRP1, ERF, ACOT8, NTN3, DOK7, VSTM2B, SDK2, GALR2, PLXNB3, MRC2, PCGF2, AGRN

Transcription factor: TLX2 (T cell leukemia homeobox 2)
